physical disorder
Homo sapiens, Harmonizome dataset DISEASES Curated Gene-Disease Association Evidence Scores

A disease that has_material_basis_in a genetic abnormality, error with embryonic development, infection or compromised intrauterine environment. (Human Disease Ontology, DOID_0080015)

Set type: disease
Association: gene-disease associations by integrating evidence from manual literature curation
Measurement: association by literature curation

Genes (68):
- ACTC1 (actin alpha cardiac muscle 1)
- ACVR2B (activin A receptor type 2B)
- AKT1 (AKT serine/threonine kinase 1)
- ARX (aristaless related homeobox)
- ASPM (assembly factor for spindle microtubules)
- B3GALNT2 (beta-1,3-N-acetylgalactosaminyltransferase 2)
- B3GNT1
- CDK5RAP2 (CDK5 regulatory subunit associated protein 2)
- CDON (cell adhesion associated, oncogene regulated)
- CEP135 (centrosomal protein 135)
- CEP152 (centrosomal protein 152)
- CFC1 (cryptic, EGF-CFC family member 1)
- CFC1B (cryptic, EGF-CFC family member 1B)
- CITED2 (Cbp/p300 interacting transactivator with ED-rich tail 2)
- CPAP (centrosome assembly and centriole elongation protein)
- CRPPA (CDP-L-ribitol pyrophosphorylase A)
- DCX (doublecortin)
- EZH2 (enhancer of zeste 2 polycomb repressive complex 2 subunit)
- FGFR1 (fibroblast growth factor receptor 1)
- FKRP (fukutin related protein)
- FKTN (fukutin)
- GALNT11 (polypeptide N-acetylgalactosaminyltransferase 11)
- GATA4 (GATA binding protein 4)
- GATA6 (GATA binding protein 6)
- GDF3 (growth differentiation factor 3)
- GDF6 (growth differentiation factor 6)
- GLI2 (GLI family zinc finger 2)
- GLI3 (GLI family zinc finger 3)
- KNL1 (kinetochore scaffold 1)
- LAMB1 (laminin subunit beta 1)
- LEFTY2 (left-right determination factor 2)
- MAF (MAF bZIP transcription factor)
- MCPH1 (microcephalin 1)
- MTHFR (methylenetetrahydrofolate reductase)
- MYH6 (myosin heavy chain 6)
- NDE1 (nudE neurodevelopment protein 1)
- NKX2-5 (NK2 homeobox 5)
- NODAL (nodal growth differentiation factor)
- OTX2 (orthodenticle homeobox 2)
- PAFAH1B1 (platelet activating factor acetylhydrolase 1b regulatory subunit 1)
- PAX6 (paired box 6)
- PHC1 (polyhomeotic homolog 1)
- PNKP (polynucleotide kinase 3'-phosphatase)
- POMGNT1 (protein O-linked mannose N-acetylglucosaminyltransferase 1 (beta 1,2-))
- POMGNT2 (protein O-linked mannose N-acetylglucosaminyltransferase 2 (beta 1,4-))
- POMK (protein O-mannose kinase)
- POMT1 (protein O-mannosyltransferase 1)
- POMT2 (protein O-mannosyltransferase 2)
- PTCH1 (patched 1)
- QARS
- RELN (reelin)
- RXYLT1 (ribitol xylosyltransferase 1)
- SHH (sonic hedgehog signaling molecule)
- SIX3 (SIX homeobox 3)
- STIL (STIL centriolar assembly protein)
- TBX20 (T-box transcription factor 20)
- TCF4 (transcription factor 4)
- TFAP2A (transcription factor AP-2 alpha)
- TGIF1 (TGFB induced factor homeobox 1)
- TLL1 (tolloid like 1)
- TUBA1A (tubulin alpha 1a)
- VSX2 (visual system homeobox 2)
- WDR62 (WD repeat domain 62)
- ZFPM2 (zinc finger protein, FOG family member 2)
- ZIC2 (Zic family zinc finger 2)
- ZIC3 (Zic family zinc finger 3)
- ZNF169 (zinc finger protein 169)
- ZNF335 (zinc finger protein 335)
